# GO0071564 npbaf complex

Organism: Mus musculus
Source: miEAA, miRWalk GO mature

microRNAs (11):
mmu-miR-122-5p mmu-miR-124-3p mmu-miR-136-5p mmu-miR-19b-3p mmu-miR-30e-5p mmu-miR-324-3p mmu-miR-340-5p mmu-miR-541-5p mmu-miR-758-3p mmu-miR-7b-5p mmu-miR-9-5p
